# regulation of protein catabolic process at postsynapse, modulating synaptic transmission

Organism: Mus musculus
Source: Gene Ontology annotations
Aspect: biological process
Evidence codes: EXP inferred from experiment; IDA direct assay; IEA electronic annotation; IMP mutant phenotype; ISO sequence orthology

Any process that modulates synaptic transmission by regulating a catabolic process occurring at a postsynapse.

Genes annotated directly (6):
- Cdh1 (cadherin 1): involved in, ISO
- Fbxo2 (F-box protein 2): involved in, IDA (occurs in glutamatergic synapse; occurs in hippocampal formation) PMID:15809437; IMP (occurs in glutamatergic synapse; occurs in hippocampal formation) PMID:15809437
- Mdm2 (MDM2 proto-oncogene): involved in, ISO; IEA
- Nedd4 (neural precursor cell expressed, developmentally down-regulated 4): involved in, ISO
- Rnf19a (ring finger protein 19A): involved in, EXP (occurs in hippocampal mossy fiber to CA3 synapse) PMID:26553645; EXP (occurs in glutamatergic synapse; occurs in hippocampal formation) PMID:26553645; IDA (occurs in hippocampal mossy fiber to CA3 synapse) PMID:26553645; IDA (occurs in glutamatergic synapse; occurs in hippocampal formation) PMID:26553645; 2 more
- Usp8 (ubiquitin specific peptidase 8): involved in, ISO; IEA

Identifier: GO:0099576
Parent terms: is a regulation of protein catabolic process; is a postsynaptic modulation of chemical synaptic transmission
